wound healing, spreading of cells
Danio rerio, Gene Ontology annotations

The migration of a cell along or through a wound gap that contributes to the reestablishment of a continuous surface.

Identifier: GO:0044319
Synonyms: cell migration involved in wound healing epiboly
Parent terms: is a cell migration; part of epiboly involved in wound healing
Child terms with annotated genes: wound healing, spreading of epidermal cells (2)
Aspect: biological process
Evidence codes: ISS sequence or structural similarity

Genes annotated directly: involved in, ISS (4):
- rhoaa (ras homolog gene family, member Aa)
- rhoac (ras homolog gene family, member Ac)
- rhocb (ras homolog family member Cb)
- rhoab (ras homolog gene family, member Ab)

Further genes annotated to more specific terms (2):
- arhgap24 (Rho GTPase activating protein 24)
- si:ch211-247j9.1 (si:ch211-247j9.1)
